TRAPPC2B (Homo sapiens): relations recorded in curated interaction databases

TRAPPC2B interacts with ABRA (BioGRID) [PMID 23414517]; ACTR2 (BioGRID) [PMID 35271311]; ACTR3 (BioGRID) [PMID 35271311]; APPL1 (BioGRID) [PMID 35271311]; ARL1 (BioGRID) [PMID 35271311]; ARPC1A (BioGRID) [PMID 35271311]; ARPC2 (BioGRID) [PMID 35271311]; BAIAP2 (BioGRID) [PMID 35271311]; BCL2L14 (IntAct/BioGRID) [PMID 26186194, 28514442, 33961781]; BDH2 (BioGRID) [PMID 33961781]; CABS1 (IntAct/BioGRID) [PMID 26186194, 28514442, 33961781]; CAD (DIP) [PMID 11805826]; CAMSAP3 (BioGRID) [PMID 35271311]; CGA (BioGRID) [PMID 33961781]; CLASP1 (BioGRID) [PMID 35271311]; CLIC1 (BioGRID/HPRD) [PMID 12681486]; CLIC2 (BioGRID/HPRD) [PMID 12681486]; CMTM8 (BioGRID) [PMID 33961781]; CRYAB (IntAct/BioGRID) [PMID 26186194, 28514442, 33961781]; CSTL1 (BioGRID) [PMID 33961781]; DAPK1 (BioGRID) [PMID 29513927]; DNASE2B (IntAct/BioGRID) [PMID 26186194, 28514442, 33961781]; EFTUD2 (BioGRID) [PMID 28515276]; EIF3C (BioGRID) [PMID 23414517]; ELAVL1 (BioGRID) [PMID 19322201].
TRAPPC2B interacts with ENO1 (BioGRID) [PMID 11134351, 23414517]; ENO3 (BioGRID) [PMID 23414517]; EPS15L1 (BioGRID) [PMID 25416956, 32296183]; FASN (DIP) [PMID 11805826]; GAB2 (BioGRID) [PMID 33961781]; GLB1 (IntAct/BioGRID) [PMID 28514442, 33961781]; HLA-E (BioGRID) [PMID 23414517]; INCA1 (BioGRID) [PMID 32296183]; ISCA1 (BioGRID) [PMID 33961781]; JOSD2 (IntAct/BioGRID) [PMID 19615732, 26186194, 28514442, 32296183, 33961781]; KANK4 (IntAct/BioGRID) [PMID 28514442, 33961781]; KCTD1 (BioGRID) [PMID 25416956, 32296183]; KLC2 (BioGRID) [PMID 35271311]; LSM3 (BioGRID) [PMID 32296183, 33961781]; MARF1 (BioGRID) [PMID 35271311]; MARK2 (BioGRID) [PMID 35271311]; MARK3 (BioGRID) [PMID 35271311]; MAX (BIND) [PMID 12808131]; MBD3L1 (BioGRID) [PMID 32296183]; MBL2 (BioGRID) [PMID 20498720]; MFHAS1 (BioGRID) [PMID 29513927]; NICN1 (BioGRID) [PMID 32296183]; NME4 (BioGRID) [PMID 32296183]; NR5A1 (BioGRID) [PMID 20498720]; OPRL1 (BioGRID) [PMID 33961781].
TRAPPC2B interacts with PAPOLA (BioGRID) [PMID 33961781]; PCDH20 (IntAct/BioGRID) [PMID 28514442, 33961781]; PITX1 (BioGRID) [PMID 20498720]; PRMT2 (IntAct/BioGRID) [PMID 26186194, 28514442, 33961781]; PYGM (BioGRID) [PMID 23414517]; RAB43 (BioGRID) [PMID 33961781]; RAB7A (BioGRID) [PMID 34432599]; RAF1 (BioGRID) [PMID 35271311]; RAP2A (BioGRID) [PMID 33961781]; REPS1 (BioGRID) [PMID 23414517]; RNF19B (IntAct/BioGRID) [PMID 28514442, 33961781]; RUFY4 (BioGRID) [PMID 33961781]; SART1 (BioGRID) [PMID 33961781]; SLC18A2 (BioGRID) [PMID 33961781]; SLC25A35 (BioGRID) [PMID 32296183]; SNAPC5 (BioGRID) [PMID 32296183]; STMN4 (IntAct/BioGRID) [PMID 28514442, 33961781]; TBC1D14 (IntAct/BioGRID) [PMID 28514442, 33961781]; TEPSIN (BioGRID) [PMID 32296183]; TESMIN (BioGRID) [PMID 33961781]; TGOLN2 (IntAct/BioGRID) [PMID 29568061]; TMPRSS11B (IntAct/BioGRID) [PMID 28514442, 33961781]; TRAPPC1 (IntAct/DIP/BioGRID) [PMID 11805826, 28514442, 33961781, 35271311]; TRAPPC10 (IntAct/DIP/BioGRID) [PMID 11805826, 21525244, 28514442, 33961781, 35271311]; TRAPPC11 (IntAct/DIP/BioGRID) [PMID 11805826, 21525244, 28514442, 33961781, 35271311].
TRAPPC2B interacts with TRAPPC12 (IntAct/DIP/BioGRID) [PMID 11805826, 21525244, 26186194, 28514442, 33961781, 35271311]; TRAPPC13 (IntAct/DIP/BioGRID) [PMID 11805826, 28514442, 33961781, 35271311]; TRAPPC14 (IntAct/BioGRID) [PMID 28514442, 33961781]; TRAPPC2L (IntAct/BioGRID) [PMID 28514442, 33961781, 35271311]; TRAPPC3 (IntAct/DIP/BioGRID/HPRD) [PMID 11805826, 18930054, 21525244, 21827752, 28514442, 32296183 and 2 more]; TRAPPC3L (BioGRID) [PMID 21525244]; TRAPPC4 (IntAct/DIP/BioGRID) [PMID 11805826, 21525244, 28514442, 33961781, 35271311]; TRAPPC5 (IntAct/BioGRID) [PMID 21525244, 28514442, 32296183, 33961781, 35271311]; TRAPPC6A (IntAct/DIP/BioGRID/HPRD) [PMID 11805826, 18930054, 21525244, 28514442, 33961781]; TRAPPC6B (IntAct/BioGRID/HPRD) [PMID 18930054, 21525244, 28514442, 33961781, 35271311]; TRAPPC8 (IntAct/DIP/BioGRID) [PMID 11805826, 21525244, 28514442, 33961781, 35271311]; TRAPPC9 (IntAct/BioGRID/HPRD) [PMID 18930054, 21525244, 28514442, 33961781, 35271311]; TRIM42 (BioGRID) [PMID 25416956]; TRMT61B (IntAct/BioGRID) [PMID 28514442, 33961781]; TUBB4B (BioGRID) [PMID 33961781]; UBB (BioGRID) [PMID 33961781]; UQCC2 (BioGRID) [PMID 32296183]; YWHAB (BioGRID) [PMID 35271311]; YWHAE (BioGRID) [PMID 35271311]; YWHAG (BioGRID) [PMID 35271311]; YWHAH (BioGRID) [PMID 35271311]; YWHAQ (BioGRID) [PMID 35271311]; YWHAZ (BioGRID) [PMID 35271311]; ZBED1 (IntAct/BioGRID) [PMID 16189514, 21516116, 28514442, 32296183, 33961781]; ZBTB38 (BioGRID) [PMID 23414517].
TRAPPC2B interacts with ZNF438 (BioGRID) [PMID 32296183]; ZNF655 (BioGRID) [PMID 32296183]; ZRANB1 (BioGRID) [PMID 32296183].
TRAPPC2B is in a complex with TRAPPC1 (IntAct) [PMID 14681455, 24917561, 27066478]; TRAPPC10 (IntAct) [PMID 14681455, 24917561, 27066478]; TRAPPC11 (IntAct) [PMID 14681455, 24917561, 27066478]; TRAPPC12 (IntAct) [PMID 14681455, 24917561, 27066478]; TRAPPC13 (IntAct) [PMID 14681455, 24917561, 27066478]; TRAPPC2L (IntAct) [PMID 14681455, 24917561, 27066478]; TRAPPC3 (IntAct) [PMID 14681455, 24917561, 27066478]; TRAPPC4 (IntAct) [PMID 14681455, 24917561, 27066478]; TRAPPC5 (IntAct) [PMID 14681455, 24917561, 27066478]; TRAPPC6A (IntAct) [PMID 14681455, 24917561, 27066478]; TRAPPC6B (IntAct) [PMID 14681455, 24917561, 27066478]; TRAPPC8 (IntAct) [PMID 14681455, 24917561, 27066478]; TRAPPC9 (IntAct) [PMID 14681455, 24917561, 27066478].